Compound: demethylzeylasterone
Species: Homo sapiens
Database: DSigDB
Evidence: ChEMBL activity

Targets (1):
- TOP2A (DNA topoisomerase II alpha)
